Organism: Mus musculus
Source: MSigDB 2026.2.Mm, Mammalian Phenotype Ontology

Members (11):
Canx, Dst, Foxp2, Hnrnpu, Jag1, Ndufs4, Pitrm1, Plppr5, Rnd3, Sod1, Zfp106

Set: MP_POSITIVE_GEOTAXIS
mice, when placed on a downward on a slanting grid, walk down without turning around, or exhibit a delay in turning around, whereas wild type mice will always turn around and walk upward
Exact source: MP:0005356
